Organism: Xenopus tropicalis
Source: Gene Ontology annotations
Aspect: biological process
Evidence codes: IBA biological aspect of ancestor

Genes annotated directly (1):
- rcc2 (regulator of chromosome condensation 2): involved in, IBA

GO term: positive regulation of attachment of spindle microtubules to kinetochore
Any process that activates or increases the frequency, rate or extent of the attachment of spindle microtubules to the kinetochore.
Identifier: GO:0051987
Synonyms: up regulation of attachment of spindle microtubules to kinetochore; up-regulation of attachment of spindle microtubules to kinetochore; upregulation of attachment of spindle microtubules to kinetochore
Parent terms: is a positive regulation of chromosome segregation; is a regulation of attachment of spindle microtubules to kinetochore
Regulates: positively regulates attachment of spindle microtubules to kinetochore
